GO term: regulation of glucosylceramide biosynthetic process
Species: Gallus gallus
Database: Gene Ontology annotations
Description: Any process that modulates the frequency, rate or extent of the chemical reactions and pathways resulting in the formation of glucosylceramide.
Identifier: GO:0046317
Synonyms: regulation of glucosylceramide anabolism; regulation of glucosylceramide biosynthesis; regulation of glucosylceramide formation; regulation of glucosylceramide synthesis
Parent terms: is a regulation of ceramide biosynthetic process
Regulates: regulates glucosylceramide biosynthetic process
Aspect: biological process
Evidence codes: IEA electronic annotation

Genes annotated directly (1):
- GLTP (glycolipid transfer protein): involved in, IEA
